# monoatomic ion-gated channel activity

Organism: Homo sapiens
Source: Gene Ontology annotations
Aspect: molecular function
Evidence codes: IEA electronic annotation

Enables the transmembrane transfer of a solute by a channel that opens in response to a specific ion stimulus.

Genes annotated directly (3):
- ASIC1 (acid sensing ion channel subunit 1): enables, IEA
- ASIC2 (acid sensing ion channel subunit 2): enables, IEA
- ASIC3 (acid sensing ion channel subunit 3): enables, IEA

Further genes annotated to more specific terms (28):
- ANO1 (anoctamin 1)
- ANO10 (anoctamin 10)
- ANO6 (anoctamin 6)
- CALHM1 (calcium homeostasis modulator 1)
- CATSPER1 (cation channel sperm associated 1)
- CATSPER2 (cation channel sperm associated 2)
- CATSPER4 (cation channel sperm associated 4)
- CCT8L2 (chaperonin containing TCP1 subunit 8 like 2)
- KCNK18 (potassium two pore domain channel subfamily K member 18)
- KCNMA1 (potassium calcium-activated channel subfamily M alpha 1)
- KCNMB1 (potassium calcium-activated channel subfamily M regulatory beta subunit 1)
- KCNMB2 (potassium calcium-activated channel subfamily M regulatory beta subunit 2)
- KCNMB3 (potassium calcium-activated channel subfamily M regulatory beta subunit 3)
- KCNMB4 (potassium calcium-activated channel subfamily M regulatory beta subunit 4)
- KCNN1 (potassium calcium-activated channel subfamily N member 1)
- KCNN2 (potassium calcium-activated channel subfamily N member 2)
- KCNN3 (potassium calcium-activated channel subfamily N member 3)
- KCNN4 (potassium calcium-activated channel subfamily N member 4)
- KCNT1 (potassium sodium-activated channel subfamily T member 1)
- KCNT2 (potassium sodium-activated channel subfamily T member 2)
- PKD1L3 (polycystin 1 like 3, transient receptor potential channel interacting)
- PKD2L1 (polycystin 2 like 1, transient receptor potential cation channel)
- TMEM63A (transmembrane protein 63A)
- TMEM63B (transmembrane protein 63B)
- TMEM63C (transmembrane protein 63C)
- TRPC3 (transient receptor potential cation channel subfamily C member 3)
- TRPM4 (transient receptor potential cation channel subfamily M member 4)
- TRPM5 (transient receptor potential cation channel subfamily M member 5)

Identifier: GO:0022839
Synonyms: monoatomic ion gated channel activity
Parent terms: is a ligand-gated channel activity
Child terms with annotated genes: calcium-activated cation channel activity (26); intracellular sodium-activated potassium channel activity (2); chloride-activated potassium channel activity (2)
